Set: aplasia/hypoplasia of the hallux
Species: Homo sapiens
Database: Harmonizome dataset HPO Gene-Disease Associations
Description: Absence or underdevelopment of the big toe. (Human Phenotype Ontology, HP_0008362)
Link: http://compbio.charite.de/hpoweb/showterm?id=HP:0008362
Set type: phenotype
Association: gene-phenotype associations by mapping disease genes to disease phenotypes
Measurement: association by data aggregation

Genes (16):
NOG FLNA ACVR1 FGFR1 SALL4 BMP2 ABCC9 FIG4 MGP GJA1 BMPR1B GDF5 IHH KCNJ8 FGFR2 HOXA13
